Organism: Mus musculus
Source: miEAA, NPInter mature

microRNAs (14):
mmu-miR-322-3p mmu-miR-6240 mmu-miR-470-3p mmu-miR-290a-3p mmu-miR-330-3p mmu-miR-293-3p mmu-miR-669d-5p mmu-miR-216a-5p mmu-miR-149-5p mmu-miR-130b-3p mmu-miR-23b-3p mmu-miR-23a-3p mmu-miR-292a-3p mmu-miR-205-5p

microRNA set: Rap2b
